Organism: Homo sapiens
Source: miEAA, GO Annotations indirect mature

microRNAs (3):
hsa-miR-7-5p hsa-miR-155-5p hsa-miR-193b-3p

microRNA set: long-chain-alcohol oxidase activity (GO:0046577)
